Kinase: Pyk2/PTK2B
Species: Homo sapiens
Database: PTMsigDB
Category: kinase substrate sites curated by PhosphoSitePlus

Substrates and sites (10):
- NOS3 (nitric oxide synthase 3): Y657
- PTK2B (protein tyrosine kinase 2 beta): Y402
- ID3 (inhibitor of DNA binding 3): Y48; S18; S5; Y11
- TGFB1I1 (transforming growth factor beta 1 induced transcript 1): Y60
- SNCA (synuclein alpha): Y125
- PTK2 (protein tyrosine kinase 2): Y407
- CTTN (cortactin): Y470; Y486; Y421
- LAT (linker for activation of T cells): Y171
- NPHP1 (nephrocystin 1): Y46; Y349
- STIM1 (stromal interaction molecule 1): Y361
